Relations of Homo sapiens MT1B in curated interaction databases, through Pathway Commons

MT1B interacts with KRTAP1-1 (IntAct/BioGRID) [PMID 32296183]; KRTAP10-6 (IntAct/BioGRID) [PMID 32296183]; KRTAP17-1 (IntAct/BioGRID) [PMID 32296183]; KRTAP5-2 (IntAct/BioGRID) [PMID 32296183]; SMCP (IntAct/BioGRID) [PMID 32296183].